# Enlarged Liver MP:0000599

Organism: Mus musculus
Source: Enrichr library MGI Mammalian Phenotype Level 4 2024
Set type: genes associated with a phenotype
Resource: http://www.informatics.jax.org/

Genes (130):
Kmt2a, Nlrp3, Uaca, Afdn, Sirt7, Agl, Lpin1, Il18bp, Alms1, Retnlb, Gapvd1, Padi4, Arg1, Otc, Abcd3, Lta, Pck1, Stk11, Bpnt1, Scg5, Abcb4, Cd36, G6pc1, Clca2, Luc7l,
Tiparp, Ppara, Entpd5, Wars1, Tmed6, Tnfrsf11a, Pex7, Nr1h4, Ccr2, Zdhhc13, Tbl1xr1, Scp2, Pygl, Trp53, Foxp3, Fech, Krt18, Abcg5, Asxl1, Stat5b, Lrp6, Acan, Npc1, Agpat2, Spta1,
Hmgcs2, Pstpip1, Pparg, Atp8b1, Nadk2, Irag1, Hacd3, Lepr, Sgsh, Fasl, Bbs4, Pkd2, Gna15, Lactb2, Pkhd1, Extl3, Ppt2, Tet2, Traf6, Trp53inp2, Cyp27a1, Ctsa, Trim37, Arid4a, Sqstm1,
Esr2, Hadha, Ctsg, Fads2, Tle4, Ppp2r5a, Abcb11, Pla1a, C9orf72, Uros, Dlk1, Abcg8, Mtss1, Tnf, Socs1, Chordc1, Epha6, Phkb, Hgsnat, Wdfy3, Wnt5a, Sec61a1, Smpd1, Cyp1a1, Acvrl1,
Nr1h3, Acox1, Gba1, Gnmt, Pdcd1, Bhlha15, Smg1, Clcnka, Ank1, Bscl2, Zc3h8, Sptb, Insr, Grb10, Cbs, Slc29a3, Chst2, Cyp19a1, Hnf1a, Cyp4v3, Igf2r, Rasgrp1, Slc37a4, Amacr, Clasp1,
Slc25a17, Spi1, Ubtf, Smap1, Neil1
